Organism: Saccharomyces cerevisiae S288C
Source: Saccharomyces Genome Database phenotype annotations

Genes whose perturbation gives this phenotype (69):
- RPL31A (60S ribosomal protein eL31 RPL31A): null, competitive growth PMID:21191185
- VID22 (Vid22p): null, classical genetics, significant accumulation of cells in the G1 phase of the cell cycle from 25.9% in wt to 34.3% in the PMID:34871443
- DMA2 (ubiquitin-conjugating protein DMA2): overexpression, classical genetics, accumulation of cells in the G1 phase; assayed by flow cytometry PMID:15319434; overexpression, classical genetics, 0.4 hour extension in the length of the G1 phase PMID:18202552
- PHO2 (Pho2p): null, homozygous diploid, large-scale survey, cells accumulate with 1C DNA content (HTP flow cytometry) indicative of a G1 phase delay PMID:19033152
- TUP1 (chromatin-silencing transcriptional regulator TUP1): null, homozygous diploid, large-scale survey, cells accumulate with 1C DNA content (HTP flow cytometry) indicative of a G1 phase delay PMID:19033152
- TMA19 (Tma19p): null, competitive growth PMID:21191185
- AFT1 (DNA-binding transcription factor AFT1): null, homozygous diploid, large-scale survey, cells accumulate with 1C DNA content (HTP flow cytometry) indicative of a G1 phase delay PMID:19033152
- ABF2 (DNA-binding protein ABF2): null, homozygous diploid, large-scale survey, cells accumulate with 1C DNA content (HTP flow cytometry) indicative of a G1 phase delay PMID:19033152
- HAP3 (Hap3p): null, homozygous diploid, large-scale survey, cells accumulate with 1C DNA content (HTP flow cytometry) indicative of a G1 phase delay PMID:19033152
- MHR1 (mitochondrial 54S ribosomal protein mL67 MHR1): null, homozygous diploid, large-scale survey, cells accumulate with 1C DNA content (HTP flow cytometry) indicative of a G1 phase delay PMID:19033152
- CDC48 (AAA family ATPase CDC48): conditional, classical genetics, elevated temperature (38.5°C) | alpha-factor block release, delay in budding after removal of alpha factor block at elevated temperature; suppressed by sorbitol PMID:21526151
- RRN10 (Rrn10p): null, homozygous diploid, large-scale survey, cells accumulate with 1C DNA content (HTP flow cytometry) indicative of a G1 phase delay PMID:19033152
- AAG1 (TORC1-signaling effector AAG1): null, competitive growth PMID:21191185
- JJJ1 (Jjj1p): null, homozygous diploid, large-scale survey, cells accumulate with 1C DNA content (HTP flow cytometry) indicative of a G1 phase delay PMID:19033152
- TIF1 (translation initiation factor eIF4A): null, competitive growth PMID:21191185
- PHO4 (phosphate-sensing transcription factor PHO4): null, homozygous diploid, large-scale survey, cells accumulate with 1C DNA content (HTP flow cytometry) indicative of a G1 phase delay PMID:19033152
- TIF2 (translation initiation factor eIF4A): null, competitive growth PMID:21191185
- ARG82 (inositol polyphosphate multikinase): null, homozygous diploid, large-scale survey, cells accumulate with 1C DNA content (HTP flow cytometry) indicative of a G1 phase delay PMID:19033152
- SFP1 (zinc-coordinating transcription factor SFP1): null, homozygous diploid, large-scale survey, cells accumulate with 1C DNA content (HTP flow cytometry) indicative of a G1 phase delay PMID:19033152
- TIF4631 (translation initiation factor eIF4G): null, competitive growth PMID:21191185
- RPL29 (60S ribosomal protein eL29 RPL29): null, competitive growth PMID:21191185
- SOK1 (Sok1p): null, competitive growth PMID:21191185
- URE2 (glutathione peroxidase): null, homozygous diploid, large-scale survey, cells accumulate with 1C DNA content (HTP flow cytometry) indicative of a G1 phase delay PMID:19033152
- SGV1 (cyclin-dependent serine/threonine protein kinase SGV1): reduction of function, classical genetics PMID:35166010
- PEP7 (phosphatidylinositol-3-phosphate binding protein): null, homozygous diploid, large-scale survey, cells accumulate with 1C DNA content (HTP flow cytometry) indicative of a G1 phase delay PMID:19033152
- DMA1 (ubiquitin-conjugating protein DMA1): overexpression, classical genetics, accumulation of cells in the G1 phase; assayed by flow cytometry PMID:15319434
- RPL19A (60S ribosomal protein eL19 RPL19A): null, competitive growth PMID:21191185
- SFG1 (Sfg1p): null, classical genetics, cells accumulate with 1C DNA content (flow cytometry) indicative of a G1 phase delay PMID:19033152; null, homozygous diploid, large-scale survey, cells accumulate with 1C DNA content (HTP flow cytometry) indicative of a G1 phase delay PMID:19033152
- SLM6 (Slm6p): null, competitive growth PMID:21191185
- CSE2 (Cse2p): null, homozygous diploid, large-scale survey, cells accumulate with 1C DNA content (HTP flow cytometry) indicative of a G1 phase delay PMID:19033152
- YPT6 (Rab family GTPase YPT6): null, competitive growth PMID:21191185
- THP1 (Thp1p): null, homozygous diploid, large-scale survey, cells accumulate with 1C DNA content (HTP flow cytometry) indicative of a G1 phase delay PMID:19033152
- RPP2B (ribosomal protein P2 RPP2B): null, competitive growth PMID:21191185
- UFD1 (polyubiquitin-binding protein UFD1): conditional, classical genetics, elevated temperature (38.5°C) | alpha-factor block release, delayed in budding and DNA replication upon release from alpha factor block PMID:21526151
- REI1 (Rei1p): null, homozygous diploid, large-scale survey, cells accumulate with 1C DNA content (HTP flow cytometry) indicative of a G1 phase delay PMID:19033152; null, competitive growth PMID:21191185
- AFG3 (AAA family ATPase AFG3): null, competitive growth PMID:21191185
- RPL21B (60S ribosomal protein eL21 RPL21B): null, competitive growth PMID:21191185
- RPL13A (60S ribosomal protein eL13 RPL13A): null, competitive growth PMID:21191185
- NGG1 (histone acetyltransferase NGG1): null, homozygous diploid, large-scale survey, cells accumulate with 1C DNA content (HTP flow cytometry) indicative of a G1 phase delay PMID:19033152
- BAS1 (Bas1p): null, homozygous diploid, large-scale survey, cells accumulate with 1C DNA content (HTP flow cytometry) indicative of a G1 phase delay PMID:19033152
- MAC1 (Mac1p): null, homozygous diploid, large-scale survey, cells accumulate with 1C DNA content (HTP flow cytometry) indicative of a G1 phase delay PMID:19033152
- RPL22A (60S ribosomal protein eL22 RPL22A): null, competitive growth PMID:21191185
- HMO1 (Hmo1p): null, homozygous diploid, large-scale survey, cells accumulate with 1C DNA content (HTP flow cytometry) indicative of a G1 phase delay PMID:19033152
- RPL7A (60S ribosomal protein uL30 RPL7A): null, competitive growth PMID:21191185
- SWI5 (DNA-binding transcription factor SWI5): null, homozygous diploid, large-scale survey, cells accumulate with 1C DNA content (HTP flow cytometry) indicative of a G1 phase delay PMID:19033152
- RPL9A (60S ribosomal protein uL6 RPL9A): null, competitive growth PMID:21191185
- RPL6B (60S ribosomal protein eL6 RPL6B): null, competitive growth PMID:21191185
- RPL37B (60S ribosomal protein eL37 RPL37B): null, competitive growth PMID:21191185
- SWI3 (Swi3p): null, homozygous diploid, large-scale survey, cells accumulate with 1C DNA content (HTP flow cytometry) indicative of a G1 phase delay PMID:19033152
- GCR2 (Gcr2p): null, homozygous diploid, large-scale survey, cells accumulate with 1C DNA content (HTP flow cytometry) indicative of a G1 phase delay PMID:19033152
- DOM34 (ribosome dissociation factor DOM34): null, homozygous diploid, permissive temperature (30°C), percentage of unbudded cells is increased by 10% PMID:9584085; null, homozygous diploid, reduced temperature (15°C), percentage of unbudded cells is increased by 9% PMID:9584085
- DBP3 (RNA-dependent ATPase DBP3): null, competitive growth PMID:21191185
- RFX1 (Rfx1p): null, homozygous diploid, large-scale survey, cells accumulate with 1C DNA content (HTP flow cytometry) indicative of a G1 phase delay PMID:19033152
- MOT2 (CCR4-NOT core ubiquitin-protein ligase subunit MOT2): null, homozygous diploid, large-scale survey, cells accumulate with 1C DNA content (HTP flow cytometry) indicative of a G1 phase delay PMID:19033152
- PAF1 (Paf1p): null, homozygous diploid, large-scale survey, cells accumulate with 1C DNA content (HTP flow cytometry) indicative of a G1 phase delay PMID:19033152
- NPL4 (nuclear protein localization protein 4): conditional, classical genetics, elevated temperature (38.5°C) | alpha-factor block release, delayed in budding and DNA replication upon release from alpha factor block PMID:21526151
- ILM1 (Ilm1p): null, classical genetics, accumulates unbudded cells relative to wild-type with the average percentage increased from 53% in w PMID:42540202
- SPT7 (SAGA histone acetyltransferase complex subunit SPT7): null, homozygous diploid, large-scale survey, cells accumulate with 1C DNA content (HTP flow cytometry) indicative of a G1 phase delay PMID:19033152
- ROX1 (Rox1p): null, homozygous diploid, large-scale survey, cells accumulate with 1C DNA content (HTP flow cytometry) indicative of a G1 phase delay PMID:19033152
- RET1 (DNA-directed RNA polymerase III core subunit RET1): reduction of function, classical genetics, pronounced cell cycle delay at G1 PMID:30760101
- GPA2 (guanine nucleotide-binding protein subunit alpha): null, competitive growth PMID:21191185
- RPL43B (60S ribosomal protein eL43 RPL43B): null, competitive growth PMID:21191185
- BUD20 (Bud20p): null, homozygous diploid, large-scale survey, cells accumulate with 1C DNA content (HTP flow cytometry) indicative of a G1 phase delay PMID:19033152
- RPL23A (60S ribosomal protein uL14 RPL23A): null, competitive growth PMID:21191185
- DIG1 (Dig1p): null, homozygous diploid, large-scale survey, cells accumulate with 1C DNA content (HTP flow cytometry) indicative of a G1 phase delay PMID:19033152
- BUD31 (U2 snRNP complex subunit BUD31): null, classical genetics, accumulation of unbudded cells with a 1C DNA content PMID:15303280; null, classical genetics, permissive temperature (23°C), only 30% of cells attained 2N DNA content even 6 h after release from pheromone arrest; by that time PMID:22789856
- BUR2 (Bur2p): null, homozygous diploid, large-scale survey, cells accumulate with 1C DNA content (HTP flow cytometry) indicative of a G1 phase delay PMID:19033152
- BAT1 (branched-chain-amino-acid transaminase BAT1): null, classical genetics, minimal, twice as many cells in the G1 phase of the cell cycle in asynchronous cells; reduced by the addition PMID:37497662
- SCH9 (serine/threonine protein kinase SCH9): null, competitive growth PMID:21191185

Further genes annotated to more specific terms (3):
SLT2, HOG1, ARR3

Phenotype: cell cycle progression in G1 phase: delayed
Progression of cells through the G1 or first gap phase of the mitotic cell cycle, the interval between the completion of mitosis and the beginning of DNA synthesis.
Child terms with annotated genes: cell cycle progression in G1 phase: delayed (linoleic acid hydroperoxide) (1); cell cycle progression in G1 phase: delayed (sodium chloride) (1); cell cycle progression in G1 phase: delayed (arsenite(3-)) (1)
